Organism: Homo sapiens
Source: Enrichr library Reactome 2022
Set type: genes taking part in a curated pathway
Resource: https://reactome.org/download-data

Genes (94):
- UBE2D2 (ubiquitin conjugating enzyme E2 D2)
- HLA-DQA1 (major histocompatibility complex, class II, DQ alpha 1)
- MALT1 (MALT1 paracaspase)
- CD3D (CD3 delta subunit of T-cell receptor complex)
- CD247 (CD247 molecule)
- UBA52 (ubiquitin A-52 residue ribosomal protein fusion product 1)
- TARP (TCR gamma alternate reading frame protein)
- PIK3R2 (phosphoinositide-3-kinase regulatory subunit 2)
- PSME2 (proteasome activator subunit 2)
- PSMB9 (proteasome 20S subunit beta 9)
- PSMD9 (proteasome 26S subunit, non-ATPase 9)
- PSMB1 (proteasome 20S subunit beta 1)
- SEM1 (SEM1 26S proteasome subunit)
- CD3E (CD3 epsilon subunit of T-cell receptor complex)
- IKBKG (inhibitor of nuclear factor kappa B kinase regulatory subunit gamma)
- PSMD7 (proteasome 26S subunit, non-ATPase 7)
- PSMB4 (proteasome 20S subunit beta 4)
- INPP5D (inositol polyphosphate-5-phosphatase D)
- HLA-DPA1 (major histocompatibility complex, class II, DP alpha 1)
- UBE2D1 (ubiquitin conjugating enzyme E2 D1)
- PSMB5 (proteasome 20S subunit beta 5)
- HLA-DRB3 (major histocompatibility complex, class II, DR beta 3)
- PSMD11 (proteasome 26S subunit, non-ATPase 11)
- PSMD10 (proteasome 26S subunit, non-ATPase 10)
- CD4 (CD4 molecule)
- UBB (ubiquitin B)
- PSMD3 (proteasome 26S subunit, non-ATPase 3)
- PSMB7 (proteasome 20S subunit beta 7)
- TAB2 (TGF-beta activated kinase 1 (MAP3K7) binding protein 2)
- UBC (ubiquitin C)
- PSMD6 (proteasome 26S subunit, non-ATPase 6)
- TRAT1 (T cell receptor associated transmembrane adaptor 1)
- PSMA5 (proteasome 20S subunit alpha 5)
- PDPK1 (3-phosphoinositide dependent protein kinase 1)
- PSMD13 (proteasome 26S subunit, non-ATPase 13)
- PSMA7 (proteasome 20S subunit alpha 7)
- PSMB6 (proteasome 20S subunit beta 6)
- NFKB1 (nuclear factor kappa B subunit 1)
- PSME3 (proteasome activator subunit 3)
- PSMA1 (proteasome 20S subunit alpha 1)
- SKP1 (S-phase kinase associated protein 1)
- PSME1 (proteasome activator subunit 1)
- PSMC2 (proteasome 26S subunit, ATPase 2)
- RIPK2 (receptor interacting serine/threonine kinase 2)
- PSMA3 (proteasome 20S subunit alpha 3)
- PIK3CA (phosphatidylinositol-4,5-bisphosphate 3-kinase catalytic subunit alpha)
- PIK3R1 (phosphoinositide-3-kinase regulatory subunit 1)
- PSMC5 (proteasome 26S subunit, ATPase 5)
- PSMB10 (proteasome 20S subunit beta 10)
- PSMC6 (proteasome 26S subunit, ATPase 6)
- CUL1 (cullin 1)
- MAP3K7 (mitogen-activated protein kinase kinase kinase 7)
- PSMC3 (proteasome 26S subunit, ATPase 3)
- BCL10 (BCL10 immune signaling adaptor)
- RPS27A (ribosomal protein S27a)
- PSMD12 (proteasome 26S subunit, non-ATPase 12)
- PSMA8 (proteasome 20S subunit alpha 8)
- PSMA6 (proteasome 20S subunit alpha 6)
- PSMF1 (proteasome inhibitor subunit 1)
- PSMC1 (proteasome 26S subunit, ATPase 1)
- HLA-DRB5 (major histocompatibility complex, class II, DR beta 5)
- PSME4 (proteasome activator subunit 4)
- PSMB2 (proteasome 20S subunit beta 2)
- PSMB3 (proteasome 20S subunit beta 3)
- CARD11 (caspase recruitment domain family member 11)
- LCK (LCK proto-oncogene, Src family tyrosine kinase)
- HLA-DRB4 (major histocompatibility complex, class II, DR beta 4)
- PSMD2 (proteasome 26S subunit ubiquitin receptor, non-ATPase 2)
- PSMD14 (proteasome 26S subunit, non-ATPase 14)
- PSMA2 (proteasome 20S subunit alpha 2)
- PSMB11 (proteasome subunit beta 11)
- TRAF6 (TNF receptor associated factor 6)
- RELA (RELA proto-oncogene, NF-kB subunit)
- HLA-DQA2 (major histocompatibility complex, class II, DQ alpha 2)
- CHUK (component of inhibitor of nuclear factor kappa B kinase complex)
- PTEN (phosphatase and tensin homolog)
- NFKBIA (NFKB inhibitor alpha)
- PSMA4 (proteasome 20S subunit alpha 4)
- HLA-DRB1 (major histocompatibility complex, class II, DR beta 1)
- PSMD5 (proteasome 26S subunit, non-ATPase 5)
- UBE2N (ubiquitin conjugating enzyme E2 N)
- CDC34 (cell division cycle 34, ubiquitin conjugating enzyme)
- BTRC (beta-transducin repeat containing E3 ubiquitin protein ligase)
- PSMD4 (proteasome 26S subunit ubiquitin receptor, non-ATPase 4)
- UBE2V1 (ubiquitin conjugating enzyme E2 V1)
- HLA-DRA (major histocompatibility complex, class II, DR alpha)
- PSMC4 (proteasome 26S subunit, ATPase 4)
- PIK3CB (phosphatidylinositol-4,5-bisphosphate 3-kinase catalytic subunit beta)
- HLA-DQB2 (major histocompatibility complex, class II, DQ beta 2)
- IKBKB (inhibitor of nuclear factor kappa B kinase subunit beta)
- PSMB8 (proteasome 20S subunit beta 8)
- PSMD8 (proteasome 26S subunit, non-ATPase 8)
- PRKCQ (protein kinase C theta)
- FBXW11 (F-box and WD repeat domain containing 11)

Gene set: Downstream TCR Signaling R-HSA-202424
